# pentobarbital

Organism: Homo sapiens
Source: DSigDB
Evidence: approved drug, PubChem bioassay activity

Targets (16):
- GABRA1 (gamma-aminobutyric acid type A receptor subunit alpha1)
- GABRA2 (gamma-aminobutyric acid type A receptor subunit alpha2)
- GABRA3 (gamma-aminobutyric acid type A receptor subunit alpha3)
- GABRA4 (gamma-aminobutyric acid type A receptor subunit alpha4)
- GABRA5 (gamma-aminobutyric acid type A receptor subunit alpha5)
- GABRA6 (gamma-aminobutyric acid type A receptor subunit alpha6)
- GABRB1 (gamma-aminobutyric acid type A receptor subunit beta1)
- GABRB2 (gamma-aminobutyric acid type A receptor subunit beta2)
- GABRB3 (gamma-aminobutyric acid type A receptor subunit beta3)
- GABRD (gamma-aminobutyric acid type A receptor subunit delta)
- GABRE (gamma-aminobutyric acid type A receptor subunit epsilon)
- GABRG1 (gamma-aminobutyric acid type A receptor subunit gamma1)
- GABRG2 (gamma-aminobutyric acid type A receptor subunit gamma2)
- GABRG3 (gamma-aminobutyric acid type A receptor subunit gamma3)
- GABRP (gamma-aminobutyric acid type A receptor subunit pi)
- GABRQ (gamma-aminobutyric acid type A receptor subunit theta)
